Organism: Homo sapiens
Source: Harmonizome dataset GeneRIF Biological Term Annotations
Set type: biological term
Association: gene-biological term associations from literature-supported statements describing functions of genes
Measurement: association by literature curation

Genes (281):
PKD1, LEPQTL1, CHI3L1, HLA-DRB1, VEGFA, NGF, SAA1, TNFRSF1B, INSL3, RAB5B, FEM1B, APLN, F5, HSD11B1, CAPN10, CYP3A7, MSTN, TCF7L2, VIM, SREBF1, UTS2, ESR1, KL, IRS1, ESR2,
RBP4, SULT1E1, PRKX, FSHR, TRIB3, CYP19A1, MYC, RETN, IGF1, IRS4, JUN, CD4, ADAMTS1, IL1B, LEPR, EDN2, RASA1, AGT, NFIC, IGFBP1, KLK3, NAMPT, CYP17A1, MIR155, HAMP,
VCAM1, FLT1, SPP1, HLA-B, SOS1, ADIPOR1, MC4R, EDNRA, ACE, LPIN1, PDK1, LEP, PON1, CAPN5, AGTR1, MIR27B, KRAS, TBC1D4, SGTA, AMHR2, PMEL, HLA-A, SUOX, MIR21, CD40LG,
INSR, FGF21, CYP11B1, TSC2, PTX3, SRD5A1, INS, CXCR2, PRKAR2B, AKT1, IL6ST, HFE, AKR1C3, FOS, STXBP3, IL6, POSTN, INHBB, CRP, PTH, MIF, AFM, ANXA5, TOR2A, GNB3,
STAT3, ITGB3, WT1, ADM, SERPINE1, BMP15, FEM1A, MMP26, UCP2, FST, INHA, MIR17HG, HP, BRAF, FABP4, NR1H3, STS, LHB, LCN2, PKD2, ADIPOQ, VDR, GSTM1, AQP9, FMR1,
PRKCSH, H6PD, CYP11A1, CYP1A1, TGFBR3, PLA2G7, SRC, MTOR, NXN, SRD5A2, CPB2, C3, FAAH, MTHFR, ADD1, P2RY2, REN, EDN1, NEK1, PIK3R1, AVP, PLIN1, AQP7, TP53, IL1RN,
GATA6, INHBA, SERPINA12, APOC1, TGFB2, PAEP, NR5A1, CCN1, C1QTNF3, FOXO1, PECAM1, SORBS1, IRS2, LIPE, PEPD, AR, GSK3B, GSTT1, CD28, PKHD1, SLC22A2, IL1A, NUCB2, ACVR1, ATF2,
POMC, IGF2, MIR103A1, SLC9A1, SLC5A3, ITLN1, HMGCR, NPPB, COMT, ENPP1, F13A1, ANGPTL6, HBA1, KISS1, E2F1, GH1, PGF, MTNR1B, EDNRB, HSD17B1, ICAM1, MIR93, HSD11B2, IDE, FTO,
ADIPOR2, NOS3, AHSG, AMH, APOE, XDH, GNRHR, FBN3, SLC22A1, GDF9, YAP1, LGALS3, CCK, MAP3K1, HSD17B2, SEC63, SLC30A8, CD36, NOTCH2, SLC2A4, MMP9, ADRA2B, CHIT1, MMP2, RARRES2,
DRD2, GNAQ, UBD, MIR320A, SOCS3, TIMP1, HSD17B6, ITGAV, TM4SF4, CDKAL1, DENND1A, GPER1, GHRL, MEP1A, TGFB1, EGFR, CBX4, SHBG, IL1R1, ADRB2, IGFBP3, ABCA1, PDK2, AKT2, TRPV4,
HNF1B, CYP21A2, HSD3B1, PLAUR, SERPINF1, TXNIP, MTNR1A, DKK3, KCNJ11, PPARGC1A, PLIN3, F2, PTGER2, ATM, LHCGR, ERBB2, APOA4, NR3C1, IL10, HHEX, TNF, SULT2A1, SP1, IL18, HSPB1,
PLAT, IAPP, PPARG, HOXA10, PRKCZ, LOX

Set: polycystic
